pantothenate import across plasma membrane
Candidozyma auris, Gene Ontology annotations

The directed movement of pantothenate from outside of a cell, across the plasma membrane and into the cytosol.

Identifier: GO:0098717
Synonyms: pantothenate import into cell
Parent terms: is a pantothenate transmembrane transport; is a import across plasma membrane
Aspect: biological process
Evidence codes: IEA electronic annotation

Genes annotated directly (1):
- B9J08_002578: acts upstream of or within, IEA
